Organism: Homo sapiens
Source: Harmonizome dataset ENCODE Histone Modification Site Profiles
Set type: histone modification site profile
Association: gene-histone modification site profile associations by modification of histone near gene in cell line
Measurement: histone DNA-binding by ChIP-seq

Genes (2161):
A1BG-AS1 A4GALT AAAS AACS AADAT AAGAB AAK1 AAMDC AAMP AANAT AAR2 AARD AARS1 AARS2 AARSD1 AASDH AASDHPPT AASS AATF ABAT ABCA1 ABCA11P ABCA17P ABCA2 ABCA3
ABCA5 ABCA6 ABCA7 ABCA8 ABCA9 ABCB10 ABCB4 ABCB6 ABCB7 ABCB8 ABCB9 ABCC1 ABCC10 ABCC3 ABCC4 ABCC5 ABCC6 ABCC6P1 ABCC6P2 ABCD1 ABCD2 ABCD3 ABCD4 ABCE1 ABCF2
ABCF3 ABCG2 ABCG4 ABHD1 ABHD10 ABHD11 ABHD12 ABHD12B ABHD13 ABHD14A ABHD14A-ACY1 ABHD14B ABHD15 ABHD17A ABHD17B ABHD17C ABHD18 ABHD2 ABHD3 ABHD4 ABHD5 ABHD6 ABHD8 ABI1 ABI2
ABI3 ABI3BP ABL1 ABL2 ABLIM2 ABLIM3 ABO ABRACL ABT1 ABTB1 ABTB2 ABTB3 ACAA1 ACAA2 ACACA ACAD10 ACAD11 ACAD8 ACAD9 ACADL ACADM ACADS ACADSB ACADVL ACAP2
ACAP3 ACAT1 ACAT2 ACBD3 ACBD4 ACBD5 ACBD6 ACBD7 ACCS ACD ACE ACER2 ACER3 ACHE ACIN1 ACKR3 ACLY ACO1 ACO2 ACOT12 ACOT13 ACOT2 ACOT4 ACOT7 ACOT8
ACOT9 ACOX1 ACOX2 ACOX3 ACP1 ACP2 ACP3 ACP5 ACP6 ACRBP ACSF2 ACSF3 ACSL1 ACSL3 ACSL4 ACSL6 ACSM3 ACSS1 ACSS2 ACSS3 ACTA2 ACTB ACTC1 ACTG1 ACTL10
ACTL6A ACTMAP ACTN1 ACTN2 ACTN3 ACTN4 ACTR10 ACTR1A ACTR1B ACTR2 ACTR3 ACTR3B ACTR3C ACTR5 ACTR6 ACTR8 ACTRT3 ACVR1 ACVR1B ACVR1C ACVR2A ACVR2B ACVRL1 ACY1 ACYP1
ACYP2 ADA ADAM10 ADAM11 ADAM12 ADAM15 ADAM17 ADAM19 ADAM22 ADAM23 ADAM28 ADAM32 ADAM33 ADAM5 ADAM9 ADAMTS1 ADAMTS10 ADAMTS12 ADAMTS14 ADAMTS15 ADAMTS17 ADAMTS18 ADAMTS19 ADAMTS2 ADAMTS3
ADAMTS4 ADAMTS5 ADAMTS6 ADAMTS7 ADAMTS8 ADAMTS9 ADAMTS9-AS2 ADAMTSL1 ADAMTSL3 ADAMTSL4 ADAMTSL5 ADAP1 ADAP2 ADAR ADARB1 ADAT1 ADAT2 ADAT3 ADCK1 ADCK2 ADCK5 ADCY1 ADCY3 ADCY4 ADCY5
ADCY6 ADCY8 ADCY9 ADD1 ADD2 ADD3 ADGB ADGRA2 ADGRA3 ADGRB2 ADGRB3 ADGRD1 ADGRD2 ADGRE2 ADGRE5 ADGRF3 ADGRF4 ADGRG2 ADGRG6 ADGRL1 ADGRL2 ADGRL4 ADGRV1 ADH1C ADH5
ADHFE1 ADI1 ADIPOR1 ADIPOR2 ADIRF ADISSP ADK ADM ADM2 ADM5 ADNP ADNP2 ADO ADORA1 ADORA2A-AS1 ADORA2B ADPGK ADPRH ADPRM ADPRS ADRA1A ADRA1B ADRA1D ADRA2A ADRA2B
ADRA2C ADRB1 ADRB2 ADRB3 ADRM1 ADSL ADSS1 ADSS2 AEBP1 AEBP2 AEN AFAP1 AFAP1L1 AFAP1L2 AFF1 AFF2 AFF4 AFG3L1P AFG3L2 AFMID AFTPH AGA AGAP1 AGAP11 AGAP3
AGBL2 AGBL3 AGBL4 AGBL5 AGFG1 AGFG2 AGGF1 AGK AGL AGMAT AGO1 AGO2 AGO3 AGO4 AGPAT1 AGPAT2 AGPAT3 AGPAT4 AGPAT5 AGPS AGRN AGT AGTPBP1 AGTR1 AGTRAP
AHCTF1 AHCY AHCYL1 AHCYL2 AHDC1 AHI1 AHNAK AHNAK2 AHR AHSA1 AHSA2P AHSP AIDA AIF1L AIFM1 AIFM2 AIFM3 AIG1 AIMP1 AIMP2 AIP AIRIM AJM1 AJUBA AK1
AK2 AK3 AK4 AK5 AK7 AK8 AK9 AKAP1 AKAP10 AKAP11 AKAP12 AKAP13 AKAP5 AKAP7 AKAP8 AKAP8L AKAP9 AKIP1 AKIRIN1 AKIRIN2 AKNA AKR1A1 AKR1B1 AKR1B15 AKR1C1
AKR1E2 AKR7A2 AKR7A3 AKR7L AKT1 AKT1S1 AKT2 AKT3 AKTIP ALAD ALAS1 ALCAM ALDH16A1 ALDH18A1 ALDH1A2 ALDH1A3 ALDH1B1 ALDH1L1 ALDH1L2 ALDH2 ALDH3A2 ALDH3B1 ALDH4A1 ALDH5A1 ALDH6A1
ALDH7A1 ALDH9A1 ALDOA ALDOC ALG1 ALG10 ALG10B ALG11 ALG12 ALG13 ALG14 ALG1L1P ALG2 ALG3 ALG5 ALG6 ALG8 ALG9 ALK ALKBH1 ALKBH2 ALKBH3 ALKBH4 ALKBH5 ALKBH6
ALKBH7 ALKBH8 ALMS1 ALOX12 ALOX15B ALOX15P1 ALOX5 ALOXE3 ALPK1 ALPK3 ALPL ALS2 ALS2CL ALX1 ALX4 ALYREF AMACR AMD1 AMDHD1 AMDHD2 AMER1 AMER2 AMER3 AMFR AMIGO1
AMIGO2 AMIGO3 AMMECR1L AMN AMN1 AMOT AMOTL1 AMOTL2 AMPD2 AMPD3 AMPH AMT AMZ2 AMZ2P1 ANAPC1 ANAPC10 ANAPC11 ANAPC13 ANAPC15 ANAPC16 ANAPC2 ANAPC4 ANAPC5 ANAPC7 ANG
ANGEL1 ANGEL2 ANGPT1 ANGPT2 ANGPTL1 ANGPTL2 ANGPTL4 ANGPTL5 ANK1 ANK2 ANK3 ANKAR ANKDD1A ANKEF1 ANKFY1 ANKH ANKHD1 ANKHD1-EIF4EBP3 ANKIB1 ANKK1 ANKLE1 ANKLE2 ANKMY1 ANKMY2 ANKRA2
ANKRD10 ANKRD11 ANKRD12 ANKRD13A ANKRD13B ANKRD13C ANKRD13D ANKRD16 ANKRD17 ANKRD18A ANKRD18B ANKRD18DP ANKRD20A1 ANKRD20A2P ANKRD20A3P ANKRD20A4P ANKRD20A5P ANKRD24 ANKRD26 ANKRD26P3 ANKRD27 ANKRD28 ANKRD29 ANKRD30BL ANKRD31
ANKRD33 ANKRD33B ANKRD34A ANKRD34B ANKRD35 ANKRD36 ANKRD36B ANKRD36BP2 ANKRD37 ANKRD39 ANKRD40 ANKRD42 ANKRD44 ANKRD45 ANKRD46 ANKRD49 ANKRD50 ANKRD52 ANKRD53 ANKRD54 ANKRD6 ANKRD63 ANKRD65 ANKRD9 ANKS1A
ANKS1B ANKS3 ANKS6 ANKZF1 ANLN ANO10 ANO2 ANO3 ANO4 ANO5 ANO6 ANO8 ANOS1 ANP32A ANP32B ANP32E ANPEP ANTXR1 ANTXR2 ANXA1 ANXA11 ANXA2 ANXA2R ANXA3 ANXA4
ANXA5 ANXA6 ANXA7 AOC3 AOPEP AOX1 AP1AR AP1B1 AP1G1 AP1G2 AP1M1 AP1S1 AP1S2 AP1S3 AP2A1 AP2A2 AP2B1 AP2M1 AP2S1 AP3B1 AP3B2 AP3D1 AP3M1 AP3M2 AP3S1
AP3S2 AP4B1 AP4E1 AP4M1 AP4S1 AP5M1 AP5S1 AP5Z1 APAF1 APBA1 APBA3 APBB1 APBB1IP APBB2 APBB3 APC APCDD1 APCDD1L APEH APEX1 APEX2 APH1A APH1B API5 APIP
APLF APLN APLP1 APLP2 APMAP APOA1 APOA5 APOBEC3B APOBEC3C APOBEC3D APOBEC3F APOBEC3G APOC1 APOD APOE APOL1 APOL2 APOL6 APOLD1 APOM APOO APOOL APP APPBP2 APPL1
APPL2 APRT APTX AQP1 AQP11 AQP3 AQP4-AS1 AQP5 AQR AR ARAF ARAP1 ARAP2 ARAP3 ARC ARCN1 AREG AREL1 ARF1 ARF3 ARF4 ARF5 ARF6 ARFGAP1 ARFGAP2
ARFGAP3 ARFGEF1 ARFGEF2 ARFGEF3 ARFIP1 ARFIP2 ARFRP1 ARG2 ARGLU1 ARHGAP1 ARHGAP10 ARHGAP11A ARHGAP11B ARHGAP12 ARHGAP17 ARHGAP18 ARHGAP19 ARHGAP19-SLIT1 ARHGAP20 ARHGAP21 ARHGAP22 ARHGAP23 ARHGAP24 ARHGAP26 ARHGAP29
ARHGAP31 ARHGAP33 ARHGAP4 ARHGAP42 ARHGAP44 ARHGAP5 ARHGAP5-AS1 ARHGAP6 ARHGDIA ARHGDIB ARHGDIG ARHGEF1 ARHGEF10 ARHGEF10L ARHGEF11 ARHGEF12 ARHGEF16 ARHGEF17 ARHGEF18 ARHGEF2 ARHGEF25 ARHGEF26 ARHGEF26-AS1 ARHGEF28 ARHGEF3
ARHGEF37 ARHGEF39 ARHGEF40 ARHGEF5 ARHGEF7 ARHGEF9 ARID1A ARID1B ARID2 ARID3A ARID3B ARID3C ARID4A ARID4B ARID5A ARID5B ARIH1 ARIH2 ARIH2OS ARK2N ARL1 ARL10 ARL11 ARL13B ARL14EP
ARL15 ARL16 ARL17A ARL2 ARL2-SNX15 ARL2BP ARL3 ARL4A ARL4C ARL4D ARL5A ARL5B ARL5C ARL6 ARL6IP1 ARL6IP4 ARL6IP5 ARL6IP6 ARL8A ARL8B ARL9 ARMC1 ARMC10 ARMC2 ARMC3
ARMC5 ARMC6 ARMC7 ARMC8 ARMC9 ARMCX1 ARMCX2 ARMCX3 ARMCX4 ARMCX5 ARMCX5-GPRASP2 ARMCX6 ARMH1 ARMH3 ARMH4 ARNT ARNT2 ARPC1A ARPC1B ARPC2 ARPC3 ARPC4 ARPC4-TTLL3 ARPC5 ARPC5L
ARPIN ARPIN-AP3S2 ARPP19 ARRB1 ARRB2 ARRDC1 ARRDC1-AS1 ARRDC2 ARRDC3 ARRDC4 ARSA ARSB ARSD ARSG ARSI ARSJ ARSK ART3 ART4 ART5 ARTN ARV1 ARVCF AS3MT ASAH1
ASAH2B ASAP1 ASAP2 ASAP3 ASB1 ASB13 ASB16-AS1 ASB3 ASB6 ASB7 ASB8 ASB9 ASCC1 ASCC2 ASCC3 ASCL1 ASCL2 ASF1A ASF1B ASGR1 ASH1L ASH2L ASIC1 ASL ASNS
ASNSD1 ASPH ASPHD1 ASPHD2 ASPM ASPSCR1 ASRGL1 ASS1 ASTE1 ASTN1 ASTN2 ASXL1 ASXL2 ASXL3 ATAD1 ATAD2 ATAD2B ATAD3A ATAD3B ATAD5 ATE1 ATF1 ATF2 ATF3 ATF4
ATF5 ATF6 ATF6B ATF7 ATF7IP ATF7IP2 ATG10 ATG101 ATG12 ATG13 ATG14 ATG16L1 ATG16L2 ATG2A ATG2B ATG3 ATG4A ATG4B ATG4C ATG4D ATG5 ATG7 ATG9A ATIC ATL1
ATL2 ATL3 ATM ATMIN ATN1 ATOH1 ATOH7 ATOH8 ATOX1 ATP10A ATP10D ATP11A ATP11B ATP12A ATP13A1 ATP13A2 ATP1A1 ATP1A1-AS1 ATP1A3 ATP1B1 ATP1B2 ATP1B3 ATP2A1 ATP2A2 ATP2A3
ATP2B4 ATP5F1A ATP5F1B ATP5F1C ATP5F1D ATP5F1E ATP5IF1 ATP5MC1 ATP5MC2 ATP5MC3 ATP5ME ATP5MF ATP5MF-PTCD1 ATP5MG ATP5MJ ATP5PB ATP5PD ATP5PF ATP5PO ATP6AP1 ATP6AP2 ATP6V0A1 ATP6V0A2 ATP6V0B ATP6V0C
ATP6V0CP3 ATP6V0D1 ATP6V0E1 ATP6V0E2 ATP6V1A ATP6V1B2 ATP6V1C1 ATP6V1D ATP6V1E1 ATP6V1F ATP6V1G1 ATP6V1G2 ATP6V1H ATP7A ATP7B ATP8A1 ATP8A2 ATP8B1 ATP8B2 ATP8B3 ATP8B5P ATP9A ATP9B ATPAF1 ATPAF2
ATR ATRAID ATRIP ATRN ATRNL1 ATRX ATXN1 ATXN10 ATXN1L ATXN2 ATXN2L ATXN3 ATXN7 ATXN7L1 ATXN7L2 ATXN7L3 ATXN7L3B AUH AUNIP AUP1 AURKA AURKAIP1 AURKB AURKC AUTS2
AVEN AVL9 AVPI1 AVPR1A AVPR1B AXDND1 AXIN1 AXIN2 AXL AZI2 AZIN1 AZIN2 B2M B3GALNT1 B3GALNT2 B3GALT2 B3GALT4 B3GALT6 B3GAT1 B3GAT2 B3GAT3 B3GLCT B3GNT1 B3GNT2 B3GNT3
B3GNT4 B3GNT5 B3GNT7 B3GNT8 B3GNT9 B4GALNT1 B4GALNT2 B4GALNT3 B4GALNT4 B4GALT1 B4GALT2 B4GALT3 B4GALT4 B4GALT5 B4GALT6 B4GALT7 B9D1 B9D2 BAALC BAALC-AS2 BABAM1 BABAM2 BACC1 BACE1 BACE2
BACH2 BAD BAG1 BAG2 BAG3 BAG4 BAG5 BAHCC1 BAHD1 BAIAP2 BAIAP2L1 BAIAP3 BAK1 BAMBI BANF1 BANK1 BANP BAP1 BARD1 BARHL1 BARHL2 BASP1 BATF2 BATF3 BAX
BAZ1A BAZ1B BAZ2A BAZ2B BBC3 BBIP1 BBLN BBOF1 BBS1 BBS10 BBS12 BBS2 BBS4 BBS5 BBS7 BBS9 BBX BCAM BCAN BCAP29 BCAP31 BCAR1 BCAR3 BCAS2 BCAS3
BCAS4 BCAT1 BCAT2 BCCIP BCDIN3D BCHE BCKDHA BCKDHB BCKDK BCL10 BCL11A BCL11B BCL2 BCL2A1 BCL2L1 BCL2L10 BCL2L11 BCL2L12 BCL2L13 BCL2L2 BCL2L2-PABPN1 BCL3 BCL6 BCL6B BCL7A
BCL7B BCL7C BCL9 BCL9L BCLAF1 BCO1 BCO2 BCOR BCR BCRP3 BCS1L BDH2 BDKRB1 BDKRB2 BDNF BDNF-AS BDP1 BEAN1 BECN1 BEGAIN BEND3 BEND4 BEND5 BEND6 BEST4
BET1 BET1L BEX1 BEX2 BEX4 BFAR BFSP1 BGN BHLHA15 BHLHA9 BHLHE22 BHLHE40 BHLHE41 BHMT2 BICC1 BICD1 BICD2 BICDL1 BID BIK BIN1 BIN3 BIRC2 BIRC3 BIRC5
BIRC6 BIVM BKGD BLCAP BLM BLMH BLOC1S1 BLOC1S1-RDH5 BLOC1S2 BLOC1S3 BLOC1S4 BLOC1S5 BLOC1S5-TXNDC5 BLOC1S6 BLVRA BLVRB BLZF1 BMAL1 BMAL2 BMERB1 BMF BMI1 BMP1 BMP2 BMP2K
BMP3 BMP4 BMP6 BMP8A BMP8B BMPER BMPR1A BMPR1B BMPR2 BMS1 BMS1P1 BMS1P4 BMX BNC1 BNC2 BNIP1 BNIP2 BNIP3 BNIP3L BOC BOD1 BOD1L1 BOK BOK-AS1 BOLA1
BOLA3 BOLA3-DT BOLL BOP1 BORA BORCS6 BORCS7 BORCS7-ASMT BPGM BPHL BPNT1 BPTF BRAF BRAP BRAT1 BRCA1 BRCA2 BRCC3 BRD1 BRD3 BRD7 BRD8 BRD9 BRF1 BRF2
BRI3 BRI3BP BRINP1 BRINP2 BRINP3 BRIP1 BRIX1 BRK1 BRME1 BRMS1 BRMS1L BROX BRPF1 BRPF3 BRSK1 BRSK2 BRWD1 BRWD1-AS1 BRWD3 BSCL2 BSDC1 BSG BSN BSN-DT BSND
BSPRY BST1 BST2 BTAF1 BTBD1 BTBD10 BTBD19 BTBD2 BTBD3 BTBD6 BTBD7 BTBD8 BTBD9 BTC BTD BTF3 BTF3L4 BTG1 BTG2 BTG3 BTG4 BTN1A1 BTN2A1 BTN2A2 BTN2A3P
BTN3A1 BTN3A2 BTN3A3 BTRC BUB1 BUB1B BUB3 BUD13 BUD31 BYSL BZW1 BZW2 C10orf53 C10orf67 C10orf88 C10orf95 C11orf24 C11ORF48 C11orf58 C11orf65 C11orf68 C11orf71 C11orf87 C11orf91 C11orf96
C12orf42 C12orf43 C12orf56 C12orf57 C12orf60 C12orf71 C12orf75 C14orf119 C14orf132 C14orf39 C14orf93 C15orf40 C15orf61 C16orf46 C16orf86 C16orf95 C17orf100 C17orf107 C17orf58 C17orf75 C18ORF21 C18orf32 C18orf54 C19orf12 C19orf25
C19orf38 C19orf44 C19orf47 C19orf48P C19orf53 C19orf73 C1D C1GALT1 C1GALT1C1 C1orf115 C1orf122 C1orf159 C1orf174 C1orf198 C1orf21 C1orf216 C1orf220 C1orf35 C1orf50 C1orf52 C1orf53 C1orf54 C1orf56 C1orf74 C1orf94
C1QBP C1QL1 C1QL3 C1QL4 C1QTNF1 C1QTNF2 C1QTNF4 C1QTNF6 C1QTNF7 C1R C1RL C1RL-AS1 C1S C20orf144 C20orf96 C21orf58 C21orf91 C21orf91-OT1 C22orf15 C22orf23 C22orf39 C22orf46P C2CD2 C2CD2L C2CD3
C2CD4A C2CD4B C2CD4C C2CD4D C2CD5 C2orf15 C2orf42 C2orf68 C2orf69 C2orf72 C2orf76 C3 C3AR1 C3orf18 C3orf36 C3orf38 C3orf52 C3orf62 C3orf70 C3orf80 C4orf33 C4orf36 C4orf46 C5orf15 C5orf22
C5orf24 C5orf34 C5orf52 C5orf58 C5orf63 C6orf118 C6orf120 C6orf132 C6orf141 C6orf52 C6orf62 C6orf89 C7 C7orf25 C7orf57 C8G C8orf33 C8orf34 C8orf44 C8orf44-SGK3 C8orf48 C8orf58 C8orf76 C8orf82 C9orf163
C9orf40 C9orf43 C9orf50 C9orf72 C9orf78 C9orf85 CA11 CA12 CA13 CA14 CA2 CA3 CA5B CA5BP1 CA7 CA8 CAAP1 CAB39 CAB39L CABCOCO1 CABIN1 CABLES1 CABLES2 CABP1 CABYR
CACFD1 CACHD1 CACNA1A CACNA1B CACNA1C CACNA1D CACNA1F CACNA1G CACNA1H CACNA1S CACNA2D1 CACNA2D2 CACNA2D3 CACNB1 CACNB2 CACNB3 CACNB4 CACNG2 CACNG4 CACNG6 CACNG8 CACTIN CACTIN-AS1 CACUL1 CACYBP
CAD CADM1 CADM2 CADM3 CADM4 CADPS2 CAGE1 CAHM CALB1 CALB2 CALCA CALCB CALCOCO1 CALCOCO2 CALCRL CALD1 CALHM2 CALM1 CALM2 CALM3 CALR CALR3 CALU CALY CAMK1
CAMK1D CAMK2B CAMK2D CAMK2G CAMK2N1 CAMK2N2 CAMK4 CAMKK1 CAMKK2 CAMKMT CAMLG CAMSAP1 CAMSAP2 CAMTA1 CAMTA2 CAND1 CAND2 CANT1 CANX CAP1 CAP2 CAPG CAPN1 CAPN10 CAPN15
CAPN5 CAPN7 CAPNS1 CAPRIN1 CAPRIN2 CAPS2 CAPZA1 CAPZA2 CAPZB CARD10 CARD11 CARD16 CARD19 CARD6 CARD8 CARF CARHSP1 CARINH CARM1 CARNMT1 CARNS1 CARS1 CARS2 CASC15 CASC2
CASC3 CASD1 CASK CASKIN1 CASKIN2 CASP10 CASP12 CASP2 CASP3 CASP4 CASP6 CASP7 CASP8 CASP8AP2 CASP9 CASS4 CAST CASZ1 CAT CATSPER2P1 CATSPERD CATSPERE CATSPERG CATSPERT CAV1
CAV2 CBARP CBFA2T2 CBFB CBL CBLB CBLC CBLL1 CBLN1 CBLN2 CBLN3 CBR1 CBR3 CBR4 CBS CBX1 CBX2 CBX3 CBX3P2 CBX4 CBX5 CBX6 CBX7 CBX8 CBY1
CC2D1A CC2D1B CC2D2A CC2D2B CCAR1 CCAR2 CCBE1 CCDC102A CCDC102B CCDC106 CCDC107 CCDC110 CCDC112 CCDC117 CCDC12 CCDC121 CCDC122 CCDC124 CCDC126 CCDC127 CCDC13 CCDC134 CCDC136 CCDC137 CCDC138
CCDC14 CCDC142 CCDC144A CCDC144BP CCDC144CP CCDC146 CCDC148 CCDC15 CCDC150 CCDC152 CCDC157 CCDC159 CCDC160 CCDC163 CCDC167 CCDC169 CCDC169-SOHLH2 CCDC17 CCDC170 CCDC171 CCDC174 CCDC175 CCDC177 CCDC178 CCDC18
CCDC180 CCDC181 CCDC184 CCDC185 CCDC186 CCDC22 CCDC24 CCDC25 CCDC28A CCDC28B CCDC3 CCDC32 CCDC34 CCDC38 CCDC39 CCDC40 CCDC42 CCDC43 CCDC47 CCDC50 CCDC51 CCDC57 CCDC59 CCDC6 CCDC61
CCDC62 CCDC63 CCDC66 CCDC68 CCDC69 CCDC7 CCDC71 CCDC71L CCDC74A CCDC74B CCDC77 CCDC78 CCDC8 CCDC80 CCDC81 CCDC82 CCDC83 CCDC85A CCDC85B CCDC85C CCDC86 CCDC87 CCDC88A CCDC88C CCDC89
CCDC9 CCDC90B CCDC92 CCDC93 CCDC97 CCDC9B CCL2 CCL20 CCM2 CCNA1 CCNA2 CCNB1 CCNB1IP1 CCNB2 CCNC CCND1 CCND2 CCND3 CCNDBP1 CCNE1 CCNE2 CCNF CCNG1 CCNG2 CCNH
CCNI CCNI2 CCNJ CCNJL CCNK CCNL1 CCNL2 CCNO CCNT1 CCNT2 CCNYL1 CCP110 CCPG1 CCR10 CCS CCSAP CCSER1 CCSER2 CCT2 CCT3 CCT4 CCT5 CCT6A CCT6A2P CCT6A3P
CCT6B CCT7 CCT8 CCZ1 CCZ1B CD109 CD14 CD151 CD160 CD164 CD1D CD200 CD24 CD244 CD248 CD274 CD276 CD2AP CD2BP2 CD302 CD320 CD34 CD38 CD40 CD44
CD46 CD47 CD55 CD58 CD59 CD63 CD68 CD72 CD74 CD81 CD82 CD83 CD8A CD9 CD99L2 CDA CDADC1 CDAN1 CDC123 CDC14A CDC14B CDC16 CDC20 CDC20B CDC23
CDC25A CDC25B CDC25C CDC26 CDC27 CDC34 CDC37 CDC37L1 CDC40 CDC42 CDC42BPA CDC42BPB CDC42BPG CDC42EP1 CDC42EP2 CDC42EP3 CDC42EP4 CDC42EP5 CDC42SE1 CDC42SE2 CDC45 CDC5L CDC6 CDC7 CDC73
CDCA2 CDCA3 CDCA4 CDCA5 CDCA7 CDCA7L CDCA8 CDCP1 CDH11 CDH13 CDH18 CDH19 CDH2 CDH23 CDH24 CDH3 CDH4 CDH5 CDH6 CDH7 CDH9 CDHR1 CDHR2 CDIN1 CDIP1
CDIPT CDK1 CDK10 CDK11A CDK11B CDK12 CDK13 CDK15 CDK16 CDK17 CDK18 CDK19 CDK2 CDK20 CDK2AP1 CDK2AP2 CDK4 CDK5 CDK5R1 CDK5R2 CDK5RAP1 CDK5RAP2 CDK5RAP3 CDK6 CDK7
CDK8 CDK9 CDKAL1 CDKL1 CDKL2 CDKL3 CDKL4 CDKL5 CDKN1B CDKN1C CDKN2A CDKN2A-AS1 CDKN2AIP CDKN2B CDKN2B-AS1 CDKN2C CDKN2D CDKN3 CDNF CDO1 CDON CDPF1 CDR2 CDR2L CDRT15P3
CDS1 CDS2 CDT1 CDV3 CDYL2 CEACAM1 CEBPA CEBPB CENATAC CENPS CENPS-CORT CEP15 CFAP100 CFAP119 CFAP161 CFAP184 CFAP206 CFAP20DC CFAP210 CFAP263 CFAP276 CFAP298 CFAP299 CFAP300 CFAP410
CFAP418 CFAP65 CFAP68 CFAP77 CFAP90 CFAP97D1 CHCT1 CHLSN CIMIP2C CIMIP5 CIMIP6 CLBA1 CLMB COA8 COQ8A COQ8B COXFA4L3 CPLANE1 CRYBG1 CSTPP1 CYBC1 CYREN CZIB DCPH1 DEMA1
DEPP1 DEUP1 DGLUCY DIPK2A DMAC2 DMAC2L DNAAF19 DNAAF8 DNAAF9 DNAI7 DOCK8-AS1 DORIP1 DRC2 ECRG4 EMSY EPCIP-AS1 EPOP ERG28 FAAP100 FAAP24 FAM120A2P FAM174C FAM241A FAM241B FBXW10B
FERRY3 FIMP1 FIRRM FMC1 FNDC11 FSAF1 GATD3 GET3 GOLM2 GON7 GPAT3 GPAT4 GPRASP3 GRK2 GRK3 HAPSTR1 HDIP1 HIKESHI HOATZ HPF1 HROB IFTAP IHO1 ILRUN INAVA
INSYN1 INTS13 INTS15 IRX2-DT JHY KASH5 KCNJ5-AS1 KICS2 KNL1 KYAT1 KYAT3 LIAT1 LINC01621 LINC02693 LINC02872 LINC02875 LINC02897 LINC02908 LINC02913 LINC03042 LINC03124 LTAP1 LY6S-AS1 MACIR MAIP1
MAPDA MCUB MEIOC METTL26 MICOS13 MIR1915HG MISO1 MIX23 MOSMO MRNIP MTNAP1 MTRES1 MTRFR MYG1 NAXD NAXE NCBP3 NDUFAF8 NICOL1 NKAPD1 NOCT NOPCHAP1 ODAD1 ODAD2 ODAD3
ODR4 PAK6-AS1 PALM2AKAP2 PAXX PCOTH PEAK3 PEX39 PGCKA1 PGGHG PHAF1 PIERCE1 POLR1G POPDC1 POPDC1-AS1 PRMT2IP PRXL2C QNG1 QTGAL RAB5IF RBIS REX1BD RIMOC1 RIOX1 RLIG1 RMC1
RMP64 RNF32-DT RPP38-DT RTL10 RTRAF RUSF1 S1PR3 SAMTOR SELENOH SGF29 SHFL SHLD1 SLF1 SLIRP-OT1 SMIM29 SNHG28 SNHG32 SPACA9 SPINDOC SPMAP1 SPMIP4 SPMIP5 SPOUT1 SPRING1 STMP1
STUM SVBP TCIM TEDC1 TEDC2 TEX56P TIMM29 TLE5 TMEM132E-DT TMEM250 TMEM266 TMEM267 TMEM268 TOP6BL TRAPPC14 TRIR TRMO TSLIG2 TWNK UQCC6 VMA22 VPS35L VPS50 VSIR WASHC3
WDCP XTBD1 YJU2 YJU2B YWHAH-AS1 ZFTA ZNF22-AS1 ZNG1A ZNG1B ZNG1C ZNG1E

Gene list: H3K4me3_cardiac muscle cell_hg19_2
